CUCGCAU
Homo sapiens, miEAA, miRBase Seed family mature

microRNAs (2):
hsa-miR-6814-3p hsa-miR-6872-5p
